Organism: Arabidopsis thaliana
Source: Gene Ontology annotations
Aspect: cellular component
Evidence codes: IBA biological aspect of ancestor; IDA direct assay; IEA electronic annotation

Genes annotated directly (2):
- AT3G46960 (RNA helicase, ATP-dependent, SK12/DOB1 protein): part of, IDA PMID:22511887; IBA
- AT1G76630 (Tetratricopeptide repeat (TPR)-like superfamily protein): part of, IDA PMID:22511887; IEA; IBA

GO term: Ski complex
A protein complex that regulates RNA degradation by the exosome complex. In Saccharomyces the complex has a heterotetrameric stoichiometry consisting of one copy each of Ski2p and Ski3 and two copies of Ski8p.
Identifier: GO:0055087
Parent terms: is a protein-containing complex; part of cytoplasm
